Set: LIVER
Species: Homo sapiens
Database: Enrichr library TISSUES Experimental 2025
Set type: genes or proteins expressed in a tissue or cell type
Resource: https://tissues.jensenlab.org/Search

Genes (635):
A1BG, AADACL2, AANAT, ABCB11, ABCC4, ABCG4, ABHD16A, ABRA, ACAA1, ACBD5, ACO2, ACOX2, ACSL1, ACSM5, ADAMTS1, ADGRF4, ADH1B, ADH6, ADIPOR1, AFG3L2, AGL, AGTR2, AJAP1, ALDH1L1, ALDH2,
ALDH4A1, ALDH5A1, ALDH9A1, ALDOB, ALG2, AMER2, AMZ1, ANKRD13B, ANKRD33B, ANKRD36C, ANKRD60, ANO6, ANPEP, AOX1, AP1M2, APH1A, APMAP, APOB, APOE, APOL5, ARHGAP39, ARHGEF15, ASB11, ASB12, ASB15,
ASGR1, ASL, ATP13A2, ATP13A5, ATP1B1, ATP5F1A, ATP5PD, ATRAID, BARHL1, BCL6, BDKRB1, BFSP2, BHMT, BHMT2, BIRC7, BMP3, BOC, BORA, C1QL3, C4A, C4B, C5, CAB39, CABP5, CACNG1,
CACNG7, CANX, CAPNS1, CARD14, CASP5, CATSPERG, CATSPERH, CBR4, CC2D2B, CCDC15, CCL16, CCL20, CCL3, CCL4, CCNG1, CCPG1, CCR9, CD163, CDC25A, CDCA7, CDHR4, CDHR5, CEMIP, CES1, CFAP206,
CFAP299, CFP, CGNL1, CHRNA1, CHST3, CIB4, CILP2, CIMIP4, CKM, CLDN8, CLU, CLVS1, CLXN, CMBL, CORO1C, CORO6, CORO7-PAM16, COX7B, CPB1, CREBL2, CRH, CRHR2, CRISPLD1, CRLS1, CRYGN,
CSDC2, CST8, CTSD, CXCL8, CXXC4, CYB5A, CYLC1, CYP2C8, CYP2C9, CYP3A4, CYP8B1, DBI, DCAF4L2, DCSTAMP, DCXR, DDI1, DEFB115, DISP3, DLST, DNAH10, DNAJC3, DNM3, DPPA2, DQX1, DRC10,
DRC11, DYNAP, DYNLL2, DYNLT2B, ECH1, EFCAB10, EFHC1, EFNA5, EFS, EIF2S3, EIF2S3B, EIF3F, EIF4A1, EIF4B, EMX1, ENTREP2, EPB41, EPGN, EPPK1, ERCC6L, ERLIN2, ERP29, ETS2, EVX2, FABP1,
FAH, FAM114A1, FAM133A, FAM163A, FBL, FBN2, FBXW10B, FFAR4, FGA, FGF9, FGG, FHAD1, FLOT1, FMO3, FN3K, FOXC1, FOXC2, FRMD4B, FTL, FXYD1, FXYD4, G0S2, GADD45A, GARIN6, GATM,
GBX2, GCGR, GCNT4, GDF15, GDI2, GFAP, GFI1B, GGN, GLO1, GLRA1, GNRH2, GOLGB1, GOLIM4, GOT2, GP5, GPR139, GPR179, GPT, GSR, GSTA5, GSTO1, HBA2, HBG1, HBZ, HEBP1,
HECTD2, HEPACAM2, HES6, HHIPL2, HIBADH, HLF, HMCN2, HMG20B, HMGB1, HNRNPA1L2, HNRNPA2B1, HNRNPH2, HNRNPK, HOOK1, HOXA2, HOXA7, HOXA9, HOXB9, HOXD11, HPCAL4, HPD, HPSE2, HSD11B1, HSD17B6, HSP90AA1,
HSPA1B, HSPA1L, HSPD1, HYOU1, ID2, IDH2, IER3, IGFBP4, IGSF21, IL17D, IL25, IL6R, ILF2, INA, INCA1, INMT, IRF1, ISL1, ITGA2B, ITIH2, ITPR2, JAG2, JMJD8, KARS1, KCNA5,
KCNJ6, KCNJ8, KCTD20, KHDC1, KHDC3L, KLF11, KLHL1, KLHL29, KNCN, KRT1, KRT12, KRT16, KRT18, KRT2, KRT24, KRT25, KRT26, KRT27, KRT28, KRT3, KRT32, KRT36, KRT5, KRT6A, KRT6B,
KRT6C, KRT71, KRT72, KRT75, KRT77, KRT78, KRT79, KRT81, KRT82, KRT84, KRT85, KRT86, LCE3D, LCE3E, LCE5A, LDHAL6B, LDHC, LHX6, LIFR, LIX1, LPO, LRIT2, LRRC3B, LRRC4B, LRRC71,
LRRC72, LTB4R2, LYZL4, MAFF, MAGED1, MANF, MAPK11, MARCHF10, MAT1A, MCTP2, MDH2, MDM2, MEF2A, METTL21C, MICB, MKX, MNAT1, MPEG1, MPO, MRPL36, MRPL46, MS4A14, MS4A5, MS4A6A, MS4A8,
MUC15, MYB, MYBPC1, MYEF2, MYF6, MYH1, MYH13, MYH2, MYH3, MYH4, MYH6, MYH7, MYH8, MYPN, NDST4, NDUFS2, NEURL1, NEUROG2, NFKBIZ, NHS, NKX3-2, NLRP7, NMBR, NME2, NMNAT2,
NNMT, NNT, NOBOX, NONO, NOXO1, NPB, NPM1, NPTX1, NR1D2, NRIP3, NSUN2, NT5DC4, NUP210L, NUPR1, NXPE4, OIP5, OR10A5, OR10Q1, OR14K1, OR1K1, OR1S1, OR1S2, OR2D3, OR4C15, OR4K17,
OR51T1, OR56B4, OR6F1, OR8U3, OTP, OVCH1, OVOL1, OVOL3, PABPC1L2A, PABPC1L2B, PAH, PCBP1, PCBP2, PCCA, PCDHB12, PCSK1, PCSK4, PCYOX1, PCYT2, PDIA2, PDXDC1, PDZK1IP1, PEBP1, PGBD4, PGM1,
PGRMC1, PHACTR3, PHEX, PHYH, PI16, PIM3, PIPOX, PIWIL2, PJVK, PLA2G10, PLCD3, PLD4, PLG, PLGLB1, PLGLB2, PLP1, PLSCR2, PLXNC1, PM20D1, PMCH, PNLIP, PNPO, PNRC2, POM121L12, PON1,
PON3, POTEB, POTEM, PPARGC1A, PPID, PPP1R36, PRAG1, PRKDC, PROM2, PSMA6, PSMB11, PVRIG, PYGL, QDPR, QPRT, RAB39A, RACK1, RAN, RARRES2, RASGEF1B, REG4, REM2, RETNLB, RHBDL1, RHPN1,
RIC3, RIIAD1, RIMS2, RIPPLY2, RNASE4, RNASE9, RND3, RNF222, ROBO3, RORC, RPL18A, RPL4, RPL6, RPLP0, RPS11, RPS12, RPS15A, RPS18, RPS19, RPS2, RPS8, RUMY4, S100Z, S1PR5, SALL1,
SAMD7, SCD5, SCGB2B2, SCTR, SEC24B, SEC24D, SELENBP1, SELENOO, SFXN1, SGO1, SH2D5, SH2D6, SHISA6, SHMT2, SLC22A14, SLC22A24, SLC25A39, SLC27A5, SLC2A7, SLC4A1, SLC4A8, SLC51B, SLC5A2, SLC6A20, SLC7A3,
SLC9A4, SLFNL1, SLITRK2, SMCHD1, SMCO3, SMIM15, SMOC1, SOD1, SORD, SOX1, SOX3, SP7, SPACA9, SPATA17, SPATA33, SPDYE1, SPDYE3, SPECC1L, SPEF1, SPINK9, SPRYD4, SPX, STMN1, STMN3, SUCLG1,
SULF2, SULT1A4, SYCP2, SYNDIG1, SYT6, TACR2, TACR3, TAFA3, TAGLN2, TAGLN3, TALDO1, TBX18, TCF15, TDRD1, TEKT2, TFG, THBS1, THSD1, TIMP1, TLCD2, TLR7, TLR9, TM4SF4, TMEM120B, TMEM121B,
TMEM14B, TMEM167A, TMEM220, TMEM229B, TMEM233, TMEM26, TMEM266, TMEM59, TMIGD1, TMPRSS11B, TMPRSS13, TNFRSF13B, TNFRSF19, TNXB, TOGARAM2, TP53AIP1, TP53INP1, TPH2, TPP2, TPTE, TRAP1, TRAPPC5, TRIM59, TRIM61, TRIM73,
TRPV5, TTLL1, TUBA3D, TXLNB, U2SURP, UBA7, UBE2U, UCP3, UGT3A2, UQCRC1, URI1, VEGFB, VGLL3, VN1R2, VRTN, WDR72, WDR88, WNT4, WNT6, XBP1, YPEL4, ZBED8, ZBTB26, ZCWPW2, ZDHHC9,
ZFAND2A, ZMYND10, ZNF474, ZNF517, ZNF667, ZNF70, ZNF714, ZNF738, ZNF763, ZNF804A
